Organism: Homo sapiens
Source: Orphanet rare diseases and associated genes

Associated genes (1):
- CARMIL2 (capping protein regulator and myosin 1 linker 2): disease-causing germline mutation(s), PMID:29226302 PMID:27896283

Disease: EBV-induced lymphoproliferative disease due to CARMIL2 deficiency
A rare immune dysregulation disease with immunodeficiency characterized by infantile or childhood onset of a variable phenotype including recurrent/persistent bacterial, fungal, and viral infections with involvement of the skin, lower respiratory tract, and gastrointestinal tract, eczema, allergies, and inflammatory bowel disease, among others. EBV-related smooth muscle tumors have also been reported. Immunophenotyping shows decreased Treg counts, as well as a deficient CD3/CD28 co-stimulation response in CD4+ and CD8+ T-cells.
Identifier: ORPHA:542301
Parent terms: is a Rare immune disease with inflammatory bowel disease; is a Inherited cancer-predisposing lymphoproliferative syndrome; is a Non-severe combined immunodeficiency; is a Immune dysregulation disease with immunodeficiency associated with EBV susceptibility
